Organism: Homo sapiens
Source: CellMarker 2.0
Tissue: Endometrium
Condition: normal

Marker genes (1):
- CEACAM1 (CEA cell adhesion molecule 1): experiment (PMID 10751340)

Cell type: Trophoblast cell, Endometrium
Cell Ontology: CL:0000351
Papers: The adhesion molecule CEACAM1 (CD66a, C-CAM, BGP) is specifically expressed by the extravillous intermediate trophoblast. The American journal of pathology 2000 (PMID 10751340)
